ASCL1 (achaete-scute family bHLH transcription factor 1)
Homo sapiens, ChEA3 tissue library, heart

Content: genes co-expressed with the factor in samples of this tissue

Co-expressed genes (300):
URAD FOXN1 PRSS16 TMEM215 EGFL6 GSTA2 GJB1 KANK4 SHH SLC39A5 PSMB11 AMN SOWAHA XAGE2 RP11-22C11.1 PAGE4 RP11-306I1.1 NUCKS1P1 CLEC6A RP11-318G8.2 RP11-51L5.2 ELSPBP1 RBP3 RPL13AP17 RP11-255B23.1
YWHAZP2 CXCL13 RP11-131K17.1 GSTA3 MNX1 OLIG3 CH507-9B2.2 DPP10 CCL25 TBATA CA10 DAQB-143M3.10 SMLR1 RPL21P134 SST A1CF TRAPPC13P1 UNC93A FGF20 CLUL1 RP11-439A17.5 RPL37P15 RBP2 RP11-420J11.1 NKAIN4
SLC5A12 SLC30A10 PHYHIPL NDUFB4P11 SLC30A8 RPL36A CDKN1C FAM3B C2orf72 RPL12P13 RP11-366M4.1 RP3-455H14.1 CD1B RPS23 AC013470.8 CRH RSPO2 AP000568.2 AKR1D1 CXCL14 RP3-445O10.1 RP11-432M8.18 FRG1KP RPS6P12 APOC3
RPS19 TPSG1 CT55 LRFN2 CLEC1B C1orf87 DUSP9 S100Z CTD-2302E22.1 RPS28 NECTIN4 RP11-582E3.5 FOXQ1 MED15P9 PDX1 RP11-443I9.1 RPL31P11 RPS2P55 VGLL1 FIMP1 POU5F1B BRD7P5 MTATP8P1 ARID3A RP11-341N2.5
RP11-253E3.1 WBP11P1 RPS27A RP13-235E23.1 XXBAC-BCX105D18.9 BCL11B DEFA6 PAICSP7 RPL23AP61 GS1-309P15.4 RPL37A SPINT2 PNRC2P1 RP11-587D21.1 RP5-928E24.4 RP11-400K9.1 ZBED2 S100A14 ELN RP1-190J20.2 RP1-153P14.3 RP11-529J17.3 DDX11L16 DEGS2 RPS13P2
RBMX2P5 CAPN12 HPGD KRT18P40 EPSTI1 PCDHA12 RP11-112J1.1 PNLIPRP2 PPT2-EGFL8 PITX1 CENPW AGGF1P10 CTB-31N19.4 RP11-325P15.2 TVP23A RPL22P18 RPS2P7 RPL23AP38 PRDM6 GABRG2 SC22CB-1E7.1 HOXA13 PCDHA5 RAG1 RPS10P20
POU4F1 FOXP3 PABPC3 AC009245.3 SYCE1L SLC19A1 RPL31 RP11-486M3.3 GRIA2 CASKIN1 SOAT2 SCML2P1 SH2D7 PRODH2 NACA4P CLDN22 ARL6IP1P3 APOA4 RP11-393M18.5 ATP6V1C2 BOD1L2 DLX5 RP11-462B18.1 RP11-350G24.2 RPL34
RPL35A EME1 CLDN10 SETP21 EPYC RPL23P10 KAAG1 TFAP2A AMELY RP11-290O12.1 RPS3 RP11-172F4.2 SINHCAFP2 RP11-621K7.1 HMGB3P17 RP11-3L10.3 CNTD1 B3GNT4 SUPT3H LRRC72 DPPA3 ERP27 ACY3 TBCA NKX6-1
RP11-333A23.1 DLX3 RPSAP4 MXD3 DEFB1 CCDC74BP1 BRD7P2 ATP12A ADAMTS19 F7 ADAM2 GSTA1 GTF2IRD1P1 RPS6P22 SOSTDC1 PCDHB5 OR7E116P TNFSF15 ZNF428 RP11-758I14.3 RPL23AP57 KLLN MTND5P16 RP1-292B18.1 B3GAT2
DMRTA2 SLC39A2 CTD-2005D20.1 PSMC1P10 RPL27A GPR37L1 CT45A2 VN1R12P RSPH9 MMACHC RPL38 CTD-2192J16.22 AC012078.2 RPS14 RP11-277B15.1 NF1P10 FAM133DP CAPN6 RPL37 RP11-289K10.1 CTC-550B14.1 DND1 ZP4 CDX2 ELAVL2
RPLP1 RPL35P1 RP11-972K6.1 RP11-58A17.3 GNRH2 RNASEK-C17orf49 RPS2P35 SNRPF GS1-393G12.13 CABP7 CTSLP8 LRRC75A RPL36 RP11-16L9.1 RPL10AP6 HMGB1P11 DPEP1 DOC2A CD1E RPL5P17 TBCAP3 TTC22 STMN2 RP11-5O23.1 GLCCI1
RPL41 BNIP5 AKAP14 PSMA6P2 ATP8A2 RP11-356M20.2 AC006386.1 AC012005.1 TMEM82 TRIM15 RNASE11 CCDC187 UPF3AP2 HMGN1P38 CST4 CMTM7 RPL17-C18orf32 RP11-719K4.3 RASSF6 IGDCC3 RP11-312J18.5 DDTL UBTFL8 HOXB8 LRRC4C
